# galactosylceramide biosynthetic process

Organism: Xenopus tropicalis
Source: Gene Ontology annotations
Aspect: biological process
Evidence codes: IBA biological aspect of ancestor

The chemical reactions and pathways resulting in the formation of galactosylceramides, any composed of a ceramide backbone covalently linked to a galactose. The galactose can be sulfated or further elongated with one more monosaccharide often a sialic acid.

Genes annotated directly (2):
- gal3st1 (galactose-3-O-sulfotransferase 1): involved in, IBA
- ugt8 (UDP glycosyltransferase 8): involved in, IBA

Identifier: GO:0006682
Synonyms: gala-series glycosphingolipid biosynthesis; galactosylceramide anabolism; galactosylceramide biosynthesis; galactosylceramide formation; galactosylceramide synthesis
Parent terms: is a galactosylceramide metabolic process; is a glycosphingolipid biosynthetic process; is a galactolipid biosynthetic process; is a ceramide biosynthetic process
